Organism: Xenopus tropicalis
Source: Alliance of Genome Resources disease annotations
Evidence codes: IEA electronic annotation

Associated genes (1):
- kif1a (kinesin family member 1A): implicated via orthology, IEA based on KIF1A (Hsa)

Disease: NESCAV syndrome
An autosomal dominant intellectual developmental disorder that has material basis in an autosomal dominant mutation of the KIF1A gene on chromosome 2q37.3.
Identifier: DOID:0070039
Synonyms: autosomal dominant intellectual disability 9; autosomal dominant mental retardation 9; autosomal dominant non-syndromic intellectual disability 9; MRD9; NESCAVS; neurodegeneration and spasticity with or without cerebellar atrophy or cortical visual impairment
Parent terms: is a autosomal dominant intellectual developmental disorder
